Wnt signaling pathway involved in somitogenesis (GO:0090244)
Homo sapiens, miEAA, GO Annotations indirect mature

microRNAs (37):
- hsa-miR-202-3p
- hsa-miR-514b-3p
- hsa-miR-29b-3p
- hsa-miR-190a-3p
- hsa-miR-514a-3p
- hsa-miR-335-5p
- hsa-miR-130b-5p
- hsa-miR-95-5p
- hsa-miR-410-3p
- hsa-miR-5571-5p
- hsa-miR-3124-3p
- hsa-miR-1252-3p
- hsa-miR-8064
- hsa-miR-495-3p
- hsa-miR-7158-5p
- hsa-miR-7-5p
- hsa-miR-221-3p
- hsa-miR-628-3p
- hsa-miR-5688
- hsa-miR-5092
- hsa-miR-4753-3p
- hsa-miR-3646
- hsa-miR-580-5p
- hsa-miR-21-5p
- hsa-miR-126-3p
- hsa-miR-4768-5p
- hsa-miR-29c-3p
- hsa-miR-940
- hsa-miR-8485
- hsa-miR-6844
- hsa-miR-92a-3p
- hsa-miR-5011-5p
- hsa-miR-26a-5p
- hsa-miR-1277-5p
- hsa-miR-6833-3p
- hsa-miR-6873-3p
- hsa-miR-183-5p
